Signature: Bladder_Osman06_1054genes
Species: Homo sapiens
Database: GeneSigDB
Description: SupplementTable1. List of DEGs without high correlation to age and gender (1 054) from supervised Wilcoxon-Mann-Whitney test for bladder cancer versus control
Tissue: Bladder
Study organism: Human
Platform: affy_U133Plus2
Source paper: PMID 16740760, TableS11

Genes (839):
PLSCR1, DPYD, CD47, AZI2, MOB1A, RAB10, RPS3A, TAPBPL, CSTF3, TMEM63A, GLIPR1, SCAP, TSNAX, FMNL1, MOSMO, GARRE1, RPL24, RPS3, SOS1, BCL2L11, PDCD4, ZNF148, SAE1, PPFIA1, KLHL7,
RIPK1, IMPACT, ABCC5, TMEM243, NDUFS1, FCER1G, TMC8, RAB27A, SENP1, TUBGCP3, NRIP1, LIN7C, CAMK1D, AL132986.1, GALNT1, ARPP19, RASEF, SNX16, ASB8, SNORD83B, PCMTD1, CAMKK2, RPS10, USP7, BACH2,
NMT2, RHBDD1, SUZ12, IKZF1, PUM1, MRPS6, OSBPL2, CELF2, C3AR1, CSTF2T, RP13-228J13.6, SDHC, ZNF506, HIF1AN, GRIPAP1, PSENEN, YY1, RBMS1, APPL1, KATNBL1, YWHAE, TNPO1, TBC1D8, SNTB2, MS4A7,
C2orf68, PHACTR2, RERE, SGK1, AGTRAP, SEPTIN6, CXCL6, TCF7L2, RP11-864I4.1, HSP90B1, SECISBP2, GNG7, FCGR2B, SSR4, TNKS, NMD3, FKBP15, GATAD2A, FAM133B, SFI1, ZMAT3, KLHL6, RPL37, RBM12B, RPS21,
RPL29, RAD23B, EFHC1, OGA, RO60, PRPSAP2, KTN1, MAPK14, CHST11, PSME4, PRPF3, ZC3H6, FGFR1OP2, LDHA, SAP30BP, MACROH2A1, FAM120A, SLC25A36, FLNA, NUCKS1, FCRL2, ISG20, RPS6KA5, RAP2A, WIPF2,
SMAD5, YEATS4, RIPK2, PRPF40A, SIN3A, SCARB2, RPS6, RPL35A, SNORD60, HCG27, MS4A4A, SNORA70, CDADC1, FOLR1, ABL2, LILRB1, COQ2, TMEM268, CDC5L, ZNF791, SMARCC2, OCIAD2, STXBP3, ATF7IP, INPP5F,
IGFBP7, ENPP4, FUNDC1, GRK3, PCNA, RPL34, DIS3, TUBB4B, SDF4, ARHGEF2, ATXN1, ERGIC1, MTCH1, RBM4, TRIM38, RPL19, ABRAXAS2, LYPLA1, USP36, TTC33, ST13, DNAJC7, UBA52, ACTR3, CYTIP,
PLA2G4A, RPS27, ARID1A, TMX1, MBD4, RP11-16F15.1, PRNP, ELF1, PDIA3, ARPC4-TTLL3, PRF1, UBXN7, RPLP2, SART1, MASP2, RP4-595K12.1, RP4-775C13.1, QRSL1, FAM107B, ZFAS1, CDC42SE2, EPB41L4A-AS1, FLVCR1, BUD13, ZNF879,
DSTNP2, NISCH, CHST2, PIK3R1, RPS15, RPL22, H3-3B, RPL38, GATD3, AC013461.1, FNIP1, MARCKS, GCLM, LDLRAD3, FOXN2, PTGER2, GFOD3P, CAPZA2, PPHLN1, NEAT1, OST4, BBX, LTB, RNH1, KLHL9,
CD53, EPC1, FAM174A, EIF5, VWA8, MRPS30, HAUS6, XPO7, YLPM1, CHTOP, METTL4, BLOC1S6, GOLIM4, KCTD12, INTS6, IRAK3, TMPO, SEPTIN2, FAU, TBL1XR1, AKT2, ACTR1A, AC104698.1, CRTAP, ACBD5,
CHD2, NBPF20, OGT, CACNA1A, B4GALT6, ZNF431, RPL10A, SCFD2, RPL13, RP11-108M9.4, PHF3, RPL3, HNRNPC, AKAP13, SPI1, PTPRC, SMG1, ENGASE, ERAP1, RIF1, SNORD80, TM2D3, SAMD4B, NEMF, ZNF133,
CD58, ASXL2, EWSR1, LPGAT1, CYB561D1, EIF4A2, ZSCAN16, GZMK, SNRNP48, MTDH, NCKAP1L, CD48, BLM, ZER1, GOSR1, TGFBR2, EPOR, CYBB, RPS4X, MFF, NKG7, NOL9, TMCC3, RP11-658F2.8, TAF15,
RMDN1, ACER3, THUMPD3, SART3, IFNGR1, COL18A1, ATP8B1, DHFR, DTX4, SNORA50C, CCSER2, PTP4A2, EIF5AL1, SUPT20H, CENATAC, TRAF5, NFKBIZ, PGGT1B, CHD9, DEDD2, NOSIP, RPLP0, VASP, SNORD68, UST,
HIPK2, CYP1B1, EMD, LRRC57, NOP53, ENO1, SESTD1, EPS15L1, DDX19A, IRF8, BICD2, MALAT1, SCAMP1, RPS20, BRWD3, FBXO22, ATP11B, GNB1, TSPAN3, PTPRE, RP11-313D6.4, GART, CERT1, RNU7-1, NAA10,
FAM120AOS, TTF1, MAN2A1, SATB1, TRAK2, NCOA4, NBEAL1, ZFAND3, MRPS10, MED14, IFNAR2, PPTC7, GGA2, PIGL, WDR20, UGCG, PTPN22, PTCD3, PRUNE1, P4HB, PARP4P2, RASA2, MPZL3, NNT, SAFB,
ZNF767P, TENT4A, LGALS3, HCFC2, EIF2S1, ELL, USP47, VTA1, NELL2, GLYR1, MAP3K2, MARCHF1, KBTBD6, ABHD17A, SMAD7, SMC3, SLC16A6, GZMH, SNORA7A, TNFSF13, MAL, LEPROTL1, EIF4G1, DGKA, PKM,
INHBC, CCDC88C, GPR18, CLIP1, ARB2A, MRPS25, CALR, STX17, MED19, CDC123, SKAP1, ZNF493, SLC44A1, HMGN4, RNPC3, RING1, AOC2, RPGRIP1, ZC3H7A, SS18L2, MPRIP, TYMS, RPL4, PPP2CA, LILRA2,
MTHFS, RP5-1068H6.3, BICRAL, BLTP1, PABPN1, ATG5, FBXW5, DESI2, SPIN4, VAMP1, COMMD1, NSD3, CEP57, RASGRF2, LACTB2, MCTP2, GABARAPL1, SLC26A2, EBPL, EDEM3, TMEM106B, MDM4, RAD21, CHURC1, TOX4,
ACTR6, RPS16, CTSB, ALDH3B1, AGO3, IKBIP, NUDT5, CITED2, RBM33, PRXL2A, EOLA2, TPP1, SNOU13, IL15, WDR41, PHC3, RPS25, TRIM56, TRAF7, PPP2R5C, ATL2, ARFGAP2, ZNF763, SNORD34, RPS17,
OTUD6B, ZNF875, SUGT1, LONRF3, ARIH1, IL1A, AGMAT, KPNA6, ESF1, C3orf62, CHMP3, HSPA13, IFT20, SERTAD2, CELF1, ZFYVE16, NINJ1, FXR1, SRP19, ATP6V1D, SPATA2, HNRNPL, SMARCC1, CSNK1A1, U6,
SCAMP2, OFD1, ANKRD17, PDE7A, TRAPPC2, TOB1, SCAF11, HAVCR2, PRKAR1A, C19orf12, TMOD3, SKI, ZNF641, LNPEP, UBXN4, UBQLN2, HNRNPM, HCG18, ADNP2, EDF1, WDR33, LAIR1, DIAPH2, TAGAP, CCDC125,
BAX, PHF1, SNRNP200, CTSC, EMB, SERINC4, MLX, TBP, ALG13, HERC2P9, UACA, IL24, JAZF1, RAB14, STK4, USP1, TMEM41B, TGFB1, ABCB10, ASXL1, ZNF230, TSR3, TAPBP, ZSCAN26, MPZL1,
CCND3, ZYG11B, TUG1, SURF1, INO80D, TMEM107, RP11-884K10.5, ZDHHC5, RP11-436I9.2, KCMF1, PITPNC1, GNAS, AVIL, H1-2, ASPHD2, H2BC21, MAP3K7CL, WASHC4, DPH5, IQGAP1, CR786580.1, SLC7A6, RNF216, DENND10, TNKS2,
DMAC1, SYS1, GAS5, TNRC6B, SAMHD1, AC136007.2, LNPK, PHAX, HIVEP2, SP110, ITGB2, PEX16, MAML2, KHDRBS1, CTD-2003C8.1, MS4A3, MAGT1, RPS13, PRMT2, GLUD1, SRSF8, MLH3, LYRM9, CUL4A, RP11-466H18.1,
SF3B1, SELENOH, NBN, POLR2M, FBXO9, LRRFIP1, KLF2, SCP2, SRP72, IP6K2, GAS7, MTERF4, SNORD22, SIAH1, PREP, ATP8B2, RABGAP1L, SNORD36A, SSX2IP, MBNL1, FCRLA, RPL18A, RSBN1, FAM220A, LSM12,
RPS11, IER3IP1, TGOLN2, CTDSP2, SDE2, CBFA2T2, KLHDC3, ST8SIA4, ZNF253, BROX, ZNF562, RSF1, TLE4, ADSS2, SLC25A40, APOBEC3C, RFXANK, BRD7, PHF20, USP16, RPL9P7, TIPRL, SERINC3, RECQL, RPS24,
TNFAIP2, PPIF, RALGPS2, KMT2C, RPL14, CCZ1B, UBA6, IDS, STRN, TNPO3, ZNF274, SLC25A13, ABCG1, GLUD2, CMTM2, RPL35, RPL36, STRN3, DLEU2, RP11-762I7.5, SSH1, SH2D1A, NXT2, SPATA2L, RPL37A,
AL592284.1, HYPK, ENSA, ERGIC2, TMED5, FAR1, STAT3, CDK12, TM9SF4, CXCL8, NQO2, P2RX5, DCAF10, RPL13A, RIOK3, RPS18, EPM2AIP1, RHOH, WIPI2, SOCS2, FRMD4B, SLC25A37, FAM221A, EEF1B2P3, CEBPA,
AL844908.5, NKTR, AC068134.10, IRF2BP2, UBE2B, SIK3, LYST, RAD50, FNTB, SNORD83A, CCAR2, SLC1A4, RP11-512M8.5, SRSF11, PRPS2, ZFAND2A, INPP5A, G2E3, SMARCA2, MR1, H2AC6, CIAO1, TTC17, ARF1, ZNF780B,
EIF2S3, NFYA, CKLF, PDLIM5, USP42, NFATC1, IREB2, CSDE1, RPS6KC1, RASGRP2, MARS1, KLHL24, LPXN, KPNA3, PIAS1, PRDX3, PML, RPL15, RP11-262H14.1, MAP3K13, DIDO1, CBX6, SF3A1, UBE2W, THAP6,
PLA2G4B, SEC24A, FYB1, EIF5B, CENPU, PNISR, TNNI3K, SNN, ZNF398, GPBP1, TOP1, HSP90AA1, ALDH2, ZNF638, H1-10, RUNX3, FBL, RPA1, TEFM, TSPAN31, KYNU, ELOVL5, DCUN1D1, GLMN, DYNLL2,
TUBD1, PDAP1, AHCYL1, RP11-721G13.1, CD44, TMEM33, ST3GAL1, RPL28, RPS7, RHOQ, OSER1, ZNF319, GANAB, CTSD, UHMK1, SGMS2, TPM4, H4C8, MEX3C, DHX36, XRCC4, GSDMD, RUBCNL, STRBP, GBE1,
MLXIP, AGPS, BCLAF1, ARIH2, KPNB1, FCMR, TMED7, SNORD50B, SRSF4, EEIG1, ADPRM, FAM30A, TMED8, RP11-285F7.2, DNAJB14, RPS5, PSMB8-AS1, MRPS14, SAP30, DPF2, CYB5A, SNORD35A, AKT1, ZNF544, SRSF6,
C1orf162, ZNF487, AASDH, ITPKB, SNX13, BSG, AC090579.1, SNHG8, PM20D2, FZD9, CPNE3, RIGI, SSU72, STX7
